Organism: Sus scrofa
Source: Gene Ontology annotations
Aspect: biological process
Evidence codes: IBA biological aspect of ancestor; IEA electronic annotation

Genes annotated directly (2):
- ARHGAP44 (Rho GTPase activating protein 44): involved in, IEA
- GRIPAP1 (GRIP1 associated protein 1): involved in, IBA

GO term: regulation of neurotransmitter receptor transport, endosome to postsynaptic membrane
Any process that modulates the frequency, rate or extent of the directed movement of neurotransmitter receptor from the postsynaptic endosome to the postsynaptic membrane in transport vesicles.
Identifier: GO:0099152
Parent terms: is a regulation of biological quality; is a regulation of protein localization to synapse; is a regulation of receptor localization to synapse; is a regulation of endosome to plasma membrane protein transport
Regulates: regulates neurotransmitter receptor transport, endosome to postsynaptic membrane
